microRNA set: platelet dense tubular network membrane (GO:0031095)
Species: Homo sapiens
Database: miEAA, GO Annotations indirect mature

microRNAs (173):
hsa-let-7a-5p, hsa-let-7b-5p, hsa-let-7c-5p, hsa-let-7f-5p, hsa-miR-1-3p, hsa-miR-100-5p, hsa-miR-1226-3p, hsa-miR-1249-5p, hsa-miR-1252-3p, hsa-miR-1253, hsa-miR-125a-5p, hsa-miR-125b-5p, hsa-miR-127-5p, hsa-miR-128-3p, hsa-miR-1321, hsa-miR-138-1-3p, hsa-miR-142-3p, hsa-miR-149-3p, hsa-miR-149-5p, hsa-miR-155-3p, hsa-miR-155-5p, hsa-miR-15a-5p, hsa-miR-15b-5p, hsa-miR-16-5p, hsa-miR-186-5p,
hsa-miR-187-3p, hsa-miR-1913, hsa-miR-1914-3p, hsa-miR-195-5p, hsa-miR-197-3p, hsa-miR-19a-3p, hsa-miR-19b-3p, hsa-miR-204-5p, hsa-miR-211-5p, hsa-miR-216b-3p, hsa-miR-221-3p, hsa-miR-223-5p, hsa-miR-23b-3p, hsa-miR-25-3p, hsa-miR-26a-5p, hsa-miR-26b-5p, hsa-miR-30a-5p, hsa-miR-30b-5p, hsa-miR-30c-5p, hsa-miR-30d-5p, hsa-miR-30e-5p, hsa-miR-31-5p, hsa-miR-3124-3p, hsa-miR-3127-5p, hsa-miR-3133,
hsa-miR-3150b-3p, hsa-miR-3153, hsa-miR-3157-3p, hsa-miR-3163, hsa-miR-3171, hsa-miR-3182, hsa-miR-3185, hsa-miR-32-5p, hsa-miR-324-3p, hsa-miR-324-5p, hsa-miR-329-3p, hsa-miR-335-5p, hsa-miR-340-5p, hsa-miR-345-3p, hsa-miR-34a-5p, hsa-miR-34b-3p, hsa-miR-34c-5p, hsa-miR-3612, hsa-miR-3616-5p, hsa-miR-362-3p, hsa-miR-363-3p, hsa-miR-3662, hsa-miR-3667-3p, hsa-miR-367-3p, hsa-miR-3682-5p,
hsa-miR-3685, hsa-miR-3686, hsa-miR-384, hsa-miR-3918, hsa-miR-3941, hsa-miR-424-5p, hsa-miR-4251, hsa-miR-4270, hsa-miR-4303, hsa-miR-4319, hsa-miR-4324, hsa-miR-4328, hsa-miR-4329, hsa-miR-4441, hsa-miR-448, hsa-miR-4495, hsa-miR-449a, hsa-miR-4510, hsa-miR-4676-5p, hsa-miR-4689, hsa-miR-4695-5p, hsa-miR-4722-3p, hsa-miR-4728-5p, hsa-miR-4732-3p, hsa-miR-4733-3p,
hsa-miR-4739, hsa-miR-4756-5p, hsa-miR-4781-5p, hsa-miR-4784, hsa-miR-4786-3p, hsa-miR-4786-5p, hsa-miR-4789-3p, hsa-miR-4793-5p, hsa-miR-4795-5p, hsa-miR-4803, hsa-miR-484, hsa-miR-494-3p, hsa-miR-511-3p, hsa-miR-5194, hsa-miR-548a-3p, hsa-miR-548ar-3p, hsa-miR-548az-3p, hsa-miR-548e-3p, hsa-miR-548f-3p, hsa-miR-5582-3p, hsa-miR-568, hsa-miR-573, hsa-miR-575, hsa-miR-604, hsa-miR-6127,
hsa-miR-6129, hsa-miR-6130, hsa-miR-6133, hsa-miR-645, hsa-miR-647, hsa-miR-650, hsa-miR-651-3p, hsa-miR-6515-5p, hsa-miR-670-5p, hsa-miR-671-5p, hsa-miR-6727-3p, hsa-miR-6731-5p, hsa-miR-6733-5p, hsa-miR-6734-3p, hsa-miR-6738-5p, hsa-miR-6739-5p, hsa-miR-6747-3p, hsa-miR-6752-3p, hsa-miR-6754-5p, hsa-miR-6760-5p, hsa-miR-6761-5p, hsa-miR-6762-3p, hsa-miR-6770-5p, hsa-miR-6782-5p, hsa-miR-6785-5p,
hsa-miR-6797-5p, hsa-miR-6842-3p, hsa-miR-6858-5p, hsa-miR-6859-3p, hsa-miR-6882-3p, hsa-miR-6883-5p, hsa-miR-6884-3p, hsa-miR-6886-3p, hsa-miR-7-5p, hsa-miR-7113-3p, hsa-miR-769-5p, hsa-miR-7847-3p, hsa-miR-8085, hsa-miR-8485, hsa-miR-874-3p, hsa-miR-877-3p, hsa-miR-92a-3p, hsa-miR-92b-3p, hsa-miR-93-3p, hsa-miR-935, hsa-miR-938, hsa-miR-944, hsa-miR-96-5p
